Organism: Macaca mulatta
Source: Gene Ontology annotations
Aspect: biological process
Evidence codes: IEA electronic annotation

Genes annotated directly: involved in, IEA (24):
ACVR1, ADAMTS19, APLNR, BMPR1A, BMPR2, CITED2, HES1, HEY2, HEYL, NKX2-5, NOG, NOTCH1, PROX1, RBPJ, SLIT2, SLIT3, SMAD7, SOX11, SOX4, TGFB2, TGFBR1, TGFBR2, ZFPM1, ZFPM2

Further genes annotated to more specific terms (2):
- ID2 (inhibitor of DNA binding 2)
- BMP4 (bone morphogenetic protein 4)

GO term: ventricular septum morphogenesis
The developmental process in which a ventricular septum is generated and organized. A ventricular septum is an anatomical structure that separates the lower chambers (ventricles) of the heart from one another.
Identifier: GO:0060412
Synonyms: interventricular septum morphogenesis
Parent terms: is a cardiac septum morphogenesis; part of ventricular septum development
Child terms with annotated genes: membranous septum morphogenesis (5); muscular septum morphogenesis (1)
